positive regulation of monoatomic ion transmembrane transport
Sus scrofa, Gene Ontology annotations

Any process that activates or increases the frequency, rate or extent of the directed movement of ions from one side of a membrane to the other.

Identifier: GO:0034767
Synonyms: positive regulation of ion membrane transport; positive regulation of transmembrane ion transport; up regulation of transmembrane ion transport; up-regulation of transmembrane ion transport; upregulation of transmembrane ion transport
Parent terms: is a positive regulation of transmembrane transport; is a regulation of monoatomic ion transmembrane transport; is a positive regulation of monoatomic ion transport
Regulates: positively regulates monoatomic ion transmembrane transport
Child terms with annotated genes: positive regulation of ion transmembrane transporter activity (1); positive regulation of cation transmembrane transport (39)
Aspect: biological process
Evidence codes: IEA electronic annotation

Genes annotated directly (1):
- P2RX7 (purinergic receptor P2X 7): involved in, IEA

Further genes annotated to more specific terms (38):
CD19, AMIGO1, GPER1, ATP1B2, CXCL11, F2, WNK1, PLCG1, FXYD1, TRPC3, SRI, A0A5G2QQF7, WNK4, APLNR, CEMIP, AKAP6, TRPV4, NPPA, P2RX4, SNCA, F2RL3, GRM6, NPSR1, TRPC1, DRD1,
KCNE5, CASQ1, FXYD3, KCNE1, KCNQ1, F2R, ATP1B1, MS4A1, WNK3, WNK2, CAPN3, KCNH2, PLA2G1B
